Gene list: chronic inflammatory response
Species: Homo sapiens
Database: Harmonizome dataset GO Biological Process Annotations 2015
Description: Inflammation of prolonged duration (weeks or months) in which active inflammation, tissue destruction, and attempts at repair are proceeding simultaneously. Although it may follow acute inflammation, chronic inflammation frequently begins insidiously, as a low-grade, smoldering, often asymptomatic response. (Gene Ontology, GO_0002544)
Link: http://amigo.geneontology.org/amigo/term/GO:0002544
Set type: biological process

Genes (13):
- AHCY (adenosylhomocysteinase)
- VCAM1 (vascular cell adhesion molecule 1)
- S100A9 (S100 calcium binding protein A9)
- VNN1 (vanin 1)
- GJA1 (gap junction protein alpha 1)
- PTGES (prostaglandin E synthase)
- CCL11 (C-C motif chemokine ligand 11)
- CXCL13 (C-X-C motif chemokine ligand 13)
- S100A8 (S100 calcium binding protein A8)
- IL1RN (interleukin 1 receptor antagonist)
- THBS1 (thrombospondin 1)
- TNF (tumor necrosis factor)
- BDNF (brain derived neurotrophic factor)
